Organism: Macaca mulatta
Source: Gene Ontology annotations
Aspect: biological process
Evidence codes: ISS sequence or structural similarity

Genes annotated directly (2):
- FLCN (folliculin): involved in, ISS
- FNIP1 (folliculin interacting protein 1): involved in, ISS

Further genes annotated to more specific terms (3):
- HES1 (hes family bHLH transcription factor 1)
- NUDT21 (nudix hydrolase 21)
- NOTCH1 (notch receptor 1)

GO term: regulation of pro-B cell differentiation
Any process that modulates the frequency, rate or extent of pro-B cell differentiation.
Identifier: GO:2000973
Synonyms: regulation of pro-B lymphocyte differentiation
Parent terms: is a regulation of lymphoid progenitor cell differentiation
Regulates: regulates pro-B cell differentiation
Child terms with annotated genes: negative regulation of pro-B cell differentiation (2); positive regulation of pro-B cell differentiation (1)
